# L-proline biosynthetic process

Organism: Sus scrofa
Source: Gene Ontology annotations
Aspect: biological process
Evidence codes: IBA biological aspect of ancestor; IEA electronic annotation

The chemical reactions and pathways resulting in the formation of L-proline, an L-enantiomer of a chiral, cyclic, nonessential alpha-amino acid found in peptide linkage in proteins.

Genes annotated directly (6):
- PYCR1 (pyrroline-5-carboxylate reductase 1): involved in, IEA; IBA
- PYCR3 (pyrroline-5-carboxylate reductase 3): involved in, IEA; IBA
- PYCR2 (pyrroline-5-carboxylate reductase 2): involved in, IEA; IBA
- ALDH18A1 (aldehyde dehydrogenase 18 family member A1): involved in, IEA
- NOXRED1 (NADP dependent oxidoreductase domain containing 1): involved in, IBA
- OAT (ornithine aminotransferase): involved in, IEA

Identifier: GO:0055129
Parent terms: is a L-proline metabolic process; is a glutamate family amino acid biosynthetic process
